# 5-Hydroxyindole-3-acetic acid

Organism: Homo sapiens
Source: DSigDB
Evidence: PubChem bioassay activity

Targets (12):
- ABHD5 (abhydrolase domain containing 5, lysophosphatidic acid acyltransferase)
- EHMT2 (euchromatic histone lysine methyltransferase 2): Potency 23.7781 uM
- GLS (glutaminase): Potency 1.5849 uM
- HNF4A (hepatocyte nuclear factor 4 alpha)
- HPGD (15-hydroxyprostaglandin dehydrogenase): Potency 22.3872 uM
- PLIN5 (perilipin 5)
- PRMT1 (protein arginine methyltransferase 1)
- RGS4 (regulator of G protein signaling 4): Potency 21.1923 uM
- TNNC1 (troponin C1, slow skeletal and cardiac type)
- TNNI3 (troponin I3, cardiac type)
- TNNT2 (troponin T2, cardiac type)
- VDR (vitamin D receptor): Potency 50.1187 uM
